Organism: Homo sapiens
Source: ChEA3 tissue library, all tissues
Content: genes co-expressed with the factor in samples of this tissue

Co-expressed genes (300):
RP13-140E4.1, AMIGO1, GRIN3A, ZFP64, SLC32A1, PTPN9, CBX1P3, NOP56P2, GAPDHP28, HAGHL, GAPDHP75, RNPS1, GAPDHP40, AC098828.3, GRPEL2P2, GAPDHP15, GAPDHP52, GAPDHP36, TMED10P2, AC007016.3, GAPDHP59, TMED10P1, TAS2R63P, GAPDHP67, RP11-347H15.2,
GAPDHP61, METTL8, GAPDHP39, PPIAP23, NSMCE2, GAPDHP64, RP11-378G13.2, GAPDHP21, GAPDHP38, GUCA1A, GAPDHP71, TAS2R19, ZNF71, ANKRA2, GAPDHP73, SLC35E4, GAPDHP2, MOSMO, RP11-293I14.2, TMEM41A, OTUD6B, SPRY2, SHISA8, MRM1, RP11-384C12.1,
GAPDHP69, PRAG1, AC016753.1, C11orf98, UBAC1, CHRNA3, ADAT2, ZNF491, EIF3KP2, TMEM161BP1, GAPDHP44, YIPF3, E2F6, EBF3, POLR2C, FAM151B, RPS16P8, IFT27, STON1-GTF2A1L, ASMTL, GAPDHP42, GAPDHP1, POFUT3, UNC5C, PLXNA1,
RP11-227H15.7, GPRIN1, GAPDHP62, PHIP, CTD-3066C23.1, VTI1A, PNO1, EIF2S2, ZHX1-C8orf76, ERAL1, SLC67A2, NCAM1, GAD1, RP11-382A20.3, FAM168B, KPTN, AC079150.2, ABCC5, BCLAF3, RP11-66N5.2, TADA2A, SNAPC4, RPS7P12, AC024060.1, CIAO3,
C8orf76, PSMC1P11, ZNF226, BBS4, GAPDHP63, LGALS3, TCF23, CLYBL, RPS15AP12, C3orf18, GAPDHP65, HMGB1P8, PEX12, CENPV, MROH1, PPP6C, EFR3B, AC007383.6, CHURC1-FNTB, CFDP1, GRIK2, YARS2, HNRNPA1P7, PIH1D1, RP5-1052M9.1,
CTC-428G20.1, BAIAP2, YBEY, ETV4, MCM8, XKR6, NAP1L4, NUDT13, MARS1, AC011043.1, KCNJ14, MYT1L, C20orf96, RP11-230C9.1, RPL22L1, GRM7, S100A6, DGKG, PXMP2, ELAVL1, FAABTP, RP1-6P5.2, CTD-2651B20.2, GPKOW, STX17,
FAHD2CP, DNER, TOR2A, RHNO1, AFDN, PIGL, HS6ST3, TRIB2, DCTN2, KICS2, AC019129.1, RP11-344H11.5, FNTB, ZNF346, ZNF121, QTGAL, AC023271.1, ACTMAP, FGFR1, ATP6V1F, AF277315.13, UBE2K, ANKRD20A3P, RNF26, RP11-762H8.2,
RPL6P21, SUV39H1, SLC25A22, LRRC8E, STN1, RFC2, PIGU, RGPD1, ZNF324B, KLHL25, ERCC8, TBC1D20, TUT4, CEP85, PTBP2, LRRC57, STX6, STK33P1, MT-ATP6, ATL1, SPCS1, MRPL19, TRIM39, SRFBP1, DNAJC9,
ZSCAN2, COPS5, CYP20A1, XRCC1, ENOX1, CTC-470C15.1, ZNF420, ELMOD1, ZNF84, RP11-478C6.4, RNF180, AKT3, ZNF383, DPF1, PPCDC, FOXD4, RPS7P6, YAF2, ALKBH1, MUS81, HSD17B7P2, ACTR1B, CCT4P2, PANX1, GPN2,
C12orf76, HNRNPK, RP11-606M12.1, LAMTOR3, RP11-159J3.1, MTND3P25, FAM185A, STRBP, COA8, RBM4, SRRM4, PNLIPP1, RBM14-RBM4, TADA1, DMAC2, MROH7-TTC4, RP11-83M16.1, ELOBP1, MYO18A, RP11-480I12.2, QRICH1, MPLKIP, C18orf54, POLR3A, FBXW11,
DUSP26, RP5-882O7.4, RAB40C, ATPSCKMT, RPL34P1, LZTS1, RP11-163E9.2, NME7, EIF4G2, AL645728.1, IMMP1L, SLX4, NTAN1, RSPRY1, UCHL1, KARS1P3, RBM17P3, BLOC1S3, FXYD5, MARCHF6, RPS3P2, STX8P1, SCLT1, PPP1R2, SERPINB1,
MTMR7, HRK, RP11-83J16.3, SPRED3, PCDH11X, RPL17P19, BEST2, ASPRV1, FAM177A1, RSF1, ABC14-864958H18.2, GOLPH3, GRPEL2, BEND4, RP11-597D13.7, LHX4, ORMDL1, USP51, MRPS18C, FCF1P2, PMM2, NEDD4, PSMD11, DISC1, HSF2

Transcription factor: ZSCAN21 (zinc finger and SCAN domain containing 21)
